# glycolipid binding

Organism: Canis lupus familiaris
Source: Gene Ontology annotations
Aspect: molecular function
Evidence codes: IEA electronic annotation; ISS sequence or structural similarity

Binding to a glycolipid, any compound containing one or more monosaccharide residues bound by a glycosidic linkage to a hydrophobic group such as an acylglycerol, a sphingoid, a ceramide (N-acylsphingoid) or a prenyl phosphate.

Genes annotated directly (4):
- CLN3 (CLN3 lysosomal/endosomal transmembrane protein, battenin): enables, IEA; ISS
- GLTP (glycolipid transfer protein): enables, IEA
- HSPA2 (heat shock protein family A (Hsp70) member 2): enables, IEA
- PLEKHA8 (pleckstrin homology domain containing A8): enables, IEA; ISS

Further genes annotated to more specific terms (12):
CLIP3 CLN6 EPDR1 GPAA1 LAMA1 MANF PIGT PIGU PPT1 PSAP RTN4R TPP1

Identifier: GO:0051861
Parent terms: is a lipid binding; is a carbohydrate derivative binding
Child terms with annotated genes: GPI anchor binding (3); glycosphingolipid binding (6); sulfatide binding (5)
